Paenibacillus amylolyticus: curated Gene Ontology annotations
Source: UniProt-GOA
Evidence codes: EXP inferred from experiment; IDA direct assay

calcium ion binding (molecular function, GO:0005509)
- pelB (Pectate lyase B): enables, IDA PMID:20622125
- pelA (Pectate lyase A): enables, IDA PMID:20622125

pectate lyase activity (molecular function, GO:0030570)
- pelB: enables, IDA PMID:20622125
- pelA: enables, IDA PMID:20622125

pectin lyase activity (molecular function, GO:0047490)
- pelB: enables, IDA PMID:20622125
- pelA: enables, IDA PMID:20622125

extracellular region (cellular component, GO:0005576)
- pelB: located in, EXP PMID:20622125

pectin catabolic process (biological process, GO:0045490)
- pelB: involved in, IDA PMID:20622125
- pelA: involved in, IDA PMID:20622125
